rno-miR-3541
Rattus norvegicus, miRDB v6.0

Method: targets predicted by MirTarget, scored from 50 to 100; a score above 80 is most likely real

Predicted targets, score 80 to 90 (85):
Actr1b, Adck2, Adgrl1, Agap1, Agpat3, Alx4, Ankrd27, Armc7, Arpc5l, Atn1, Bcam, Brd2, Ccdc169, Ccn1, Cdh2, Cdh3, Clcn3, Cnih2, Cnot9, Cops7b, Dbndd2, Dcaf8, Dlg4, Epo, Esrra,
Fam131b, Fam20c, Fam241b, Flvcr2, Fnip2, Foxo4, Fscn1, Gabarapl1, Gja5, Gpr61, Grin2b, Gsta3, Ing4, Inhbb, Kat6a, Klf4, Kpna6, Ldb1, Lim2, Lrrc38, Lypd1, Mapk8, Morc2b, Mpzl3, Mxd1,
Nexmif, Niban2, Nkx6-1, Npc2, Nsd1, Nudt16, Pcbd1, Pcid2, Pde3b, Pdzd4, Pea15, Plk2, Plxdc1, Plxna2, Ppp1r12c, Qsox1, Rangap1, Rasl10b, Rbfox1, Rbm22, Rdh16, Rnf114, Rnls, Slc12a2, Slc39a1,
Sorbs3, Tle3, Tnfrsf12a, Trarg1, Ubox5, Wt1, Yeats2, Ylpm1, Zdhhc3, Zfp609

Predicted targets, score 90 to 100 (32):
Arl4d, Asb7, Aup1, Cdc37l1, Celsr3, Ctdsp1, Dgkg, Emp1, Fuz, Has3, Ilk, Kcna7, Kctd5, Lmx1a, Lrtm2, Nfasc, Nsd2, Nyap1, Ppp1r9b, Prr7, Prss34, Samd4a, Sh3bp4, Slc27a4, Slc32a1,
Snx27, Tbkbp1, Tcf20, Tmem250, Tnpo2, Tnrc6b, Usp28

Transcript models since retired from RefSeq, score 80 or more (2):
- NM_001108185
- NM_001134361
